Igsf3
Mus musculus, miEAA, miRTarBase mature

microRNAs (8):
mmu-miR-381-3p mmu-miR-495-3p mmu-miR-17-5p mmu-miR-1192 mmu-miR-467f mmu-miR-669m-3p mmu-miR-539-3p mmu-miR-340-5p
